Transcription factor: ZNF792 (zinc finger protein 792)
Species: Homo sapiens
Database: ChEA3 tissue library, brain
Content: genes co-expressed with the factor in samples of this tissue

Co-expressed genes (300):
RP11-49E18.1, FTH1P24, RP11-1H8.4, OR6C6, ZSWIM3, TMEM102, SNAI1P1, RP11-402L5.2, RP11-263I1.1, RP11-216P6.2, RP4-682E18.1, TDRKH, MSL3B, AC021106.1, AC004893.10, ASPM, RPSAP16, BTBD10P2, AC007237.2, RP11-85D18.1, TM6SF2, GNMT, RP11-252I14.2, RP4-687K1.2, HMGB3P9,
DOCK11, GDPD5, CENPF, AC023491.2, CTC-232P5.4, AC006153.3, POMK, SMC1B, PPIAP30, TTI2, DMRT3, RBM17P3, ANO7, UNC13B, CNEP1R1, XKR6, AP000866.1, OR13C1P, RP11-438E8.2, MID1, TNPO1P1, LRRC37A14P, STX8P1, PHIP, RP11-271C24.3,
MTCO1P54, RNLS, CEP192, SNRPGP17, UBA52P8, RP11-72B4.2, LLNLF-191C12.1, NRADDP, CTC-421K24.1, GBA1LP, MEIS3P2, DCAF7, MICE, RP11-242D8.3, ZBTB1, CYP2A7, ACLY, ZNF454, RP11-3K24.1, IVNS1ABP, NIFKP8, CTD-3138B18.4, RP11-497H16.7, EIF4BP2, CKAP5,
KMT2C, AF131215.1, RP11-549L6.2, RP11-507D14.4, RASGEF1C, BUB1, NEUROD4, UBE2Q2P2, RP13-395E19.4, DMXL1, BTF3P12, FAM27E2, PPIAP3, DDX10P1, C1QTNF3-AMACR, ADAMTS9, FANCM, DCDC2B, B3GAT2, HMGN1P30, MTCO3P29, THSD7A, PHKA1P1, KRT78, CCDC73,
NR2E1, FBXO46, RP11-381E24.1, NOSTRIN, RPL7P43, SLC30A6, EPHB3, DHX40, CREB5, ENTPD1, ZNF638, TICRR, SMG1P4, H2AC9P, ZMYM2, USP37, AC092798.2, ZBTB10, MIR9-1HG, IGF2BP3, EIF4A1P6, CCDC18, FAM111A, MYT1, ZNF626,
ZNF440, RPS15AP16, RP11-539G18.1, RAPGEF6, RP11-216N14.7, RSPH10B, AC005307.3, ZNF677, NUSAP1, EIF4BP6, CFTR, MAP3K4, RP11-382J24.2, RP11-45J1.1, PRRC1, ETV5, RASGRP1, RP11-155G14.1, YWHAQP6, RTKN2, CHD9, CNOT1, RP1-20N2.7, RP11-1023L17.1, RP11-98J23.2,
NIPBL, FGD4, PARPBP, CHRDL1, PUM2, AC011043.1, HIGD1C, VPS54, RBM33, OR1J1, GSTO2, FAT4, AGPAT1, MSH2, AC111155.1, TTC39DP, MCCC2, PIF1, OAF, SYNE2, CENPE, AL022237.3, TXNP6, SMC4, RP11-129O7.2,
TOP2A, TPBGL, RXRB, HGD, RPL12P29, NEIL3, NDUFB5P1, ZC3H12C, AGO4, KIF20B, ZNF331, ZNF587B, PROX2, ADPGK, GALNT8, ADAMTS18, PDS5A, RP5-828K20.1, NT5DC2, SLC17A5, ANLN, TSSK4, NFIA, ZNF45, RANBP17,
ZPBP2, OR3D1P, RP11-144C15.2, NIPAL1, AC011242.5, CTB-51E13.1, SGO1P1, PPP6R3, RAD51AP1, IFNA5, UBE2F-SCLY, RP11-244H3.4, SLC5A8, GUSBP9, RP11-583F24.7, ST6GALNAC4P1, CEP170, DENND1B, AKR1B1P7, RP11-204E4.4, REV3L, BEND7P1, RP11-350G8.4, CCDC15, ZMYM1,
ENO1P2, RP1-72A23.1, PRKDC, RP11-368J22.2, KPNA3, RPS20P31, MKI67, AC005488.11, HTR7P1, ARHGAP11B, PFN1P8, ANKRD50, RP11-801G16.2, RP11-466J24.1, ANKHD1-EIF4EBP3, ZNF772, OXNAD1, RP11-321E2.8, RPS3AP44, COLEC10, HSPA8P15, RPL31P28, KRT77, RNGTT, SSX2B,
RP11-453N18.1, ZNF615, ATL2, CTAGE3P, RP11-349G13.1, MIS18BP1, THSD1, FAM27E3, SDCBPP1, FDPSP5, SUV39H1, RP11-974F13.5, TUBB, CTCF, FARP1, AKAP13, FOS, XRRA1, CYP4A22, SMARCAD1, LAPTM4BP2, RP11-613M5.1, HSPA8P1, NPY4R2, TRIB2,
RP1-309K20.6, SETD7, KBTBD7, VN1R81P, TPT1P10, C3orf70, WDR89, RP11-453E17.3, TENT4A, ENTR1P2, RP11-91P24.1, KIF22, DDX6, XPR1, ADAMTS3, YLPM1, ZNF410, SLF1, TOPORS, RGL2, SIN3A, KIDINS220, SNX18, ZNF490, RPL35AP31
